dauer exit (GO:0043054)
Caenorhabditis elegans, WormEnrichr library Coexpression Predicted GO Biological Process 2018

Set type: genes predicted for the term from their co-expression with genes already linked to it

Genes (198):
agef-1, alkb-8, ama-1, ani-1, apc-1, apc-17, apr-1, arid-1, aspm-1, atl-1, atm-1, B0205.4, bbs-2, bro-1, bus-17, bus-18, cam-1, cand-1, cbp-1, ccar-1, cdh-3, cdh-4, cept-2, ces-1, chd-3,
clh-6, cmtr-1, cnt-2, cogc-1, cpsf-1, cpt-1, crml-1, cua-1, daf-8, depd-5, dhhc-8, dnj-13, dpy-28, ebp-1, eel-1, egl-38, ehn-3, emb-5, epg-5, epi-1, etc-1, evl-14, exos-4.2, F10G7.10, F48F7.3,
F55F10.1, fax-1, gcn-2, gex-3, hcp-1, hecd-1, him-1, him-17, his-16, his-2, his-48, his-64, his-67, hmp-1, hmp-2, hpo-11, hpo-13, hsr-9, hxk-3, ints-1, isw-1, lam-1, let-363, let-711, let-765,
lex-1, lgc-20, lin-13, lin-38, lin-5, lin-7, lpd-3, lpr-1, lpr-4, lpr-6, lrk-1, lrp-1, lrp-2, luc-7L3, magi-1, marc-6, mat-3, mcd-1, mdt-17, mel-28, mep-1, met-2, mksr-1, mksr-2, mlst-8,
mrck-1, mtm-3, mtr-4, mus-101, nhl-2, nphp-1, npp-10, npp-15, npp-21, npp-3, npp-6, nstp-10, nsun-2, nurf-1, par-4, pat-3, pezo-1, pfs-2, phf-10, phka-1, phkb-1, pifk-1A, pigk-1, plx-1, pole-1,
prp-6, prp-8, R06F6.8, rgr-1, rha-2, rme-8, sax-2, scc-2, sdc-1, sdc-3, sec-8, sel-2, set-16, sfa-1, sftb-1, sgn-1, sma-1, smc-4, smgl-1, snf-6, snrp-200, soap-1, spr-5, spt-5, sqv-6,
srgp-1, ssl-1, syf-1, syg-1, T09F5.1, T16G12.6, taf-1, taf-6.2, tbc-9, tbcd-1, ten-1, tftc-1, thoc-1, tim-1, tlk-1, tmed-12, tmem-231, toe-1, tol-1, top-2, top-3B, tra-2, trr-1, ttc-7, uba-2,
ubq-1, ubr-1, ubr-5, uggt-1, unc-40, unc-42, unc-71, uso-1, vab-1, vps-11, vps-13D, vps-15, vps-16, vps-50, W07E11.1, wve-1, xpd-1, Y45F10D.7, Y48C3A.20, Y71F9AR.2, Y92H12BL.1, ZK792.7, zyg-9
